# rippling muscle disease 2

Organism: Homo sapiens
Source: Alliance of Genome Resources disease annotations
Evidence codes: IAGP association of genotype and phenotype; IEA electronic annotation

A muscle tissue disease characterized by mechanically triggered contractions of skeletal muscle and that has material basis in mutation in the caveolin-3 gene (CAV3) on chromosome 3p25.

Associated genes (1):
- CAV3 (caveolin 3): implicated, IAGP | implicated via orthology, IEA based on Cav3 (Mmu)

Identifier: DOID:0060255
Synonyms: autosomal dominant limb-girdle muscular dystrophy type 1C; caveolinopathy; LGMD1C; limb-girdle muscular dystrophy due to caveolin-3 deficiency; limb-girdle muscular dystrophy type 1C; limb-girdle muscular dystrophy type 1C, autosomal recessive
Parent terms: is a autosomal dominant limb-girdle muscular dystrophy
